# sensorineural hearing loss

Organism: Saccharomyces cerevisiae S288C
Source: Alliance of Genome Resources disease annotations
Evidence codes: IEA electronic annotation; IMP mutant phenotype; ISS sequence or structural similarity

An inner ear disease that is characterized by hearing loss resulting from damage to the cochlea, auditory nerve and/or brainstem.

Associated genes (34):
- AGP1 (amino acid transporter AGP1): implicated via orthology, IEA based on Slc7a14 (Mmu)
- BAP2 (branched-chain amino acid permease BAP2): implicated via orthology, IEA based on Slc7a14 (Mmu)
- BAP3 (amino acid transporter BAP3): implicated via orthology, IEA based on Slc7a14 (Mmu)
- BNI1 (formin BNI1): implicated via orthology, IEA based on DIAPH1 (Hsa)
- BNR1 (formin BNR1): implicated via orthology, IEA based on DIAPH1 (Hsa)
- BTS1 (farnesyltranstransferase): implicated via orthology, IEA based on GGPS1 (Hsa)
- CCS1 (copper chaperone CCS1): implicated, IMP PMID:30038027; ISS based on CCS (Hsa) PMID:30038027
- CTA1 (catalase A): marker via orthology, IEA based on CAT (Hsa); IEA based on Cat (Rno) | implicated via orthology, IEA based on CAT (Hsa)
- CTT1 (catalase T): implicated via orthology, IEA based on CAT (Hsa) | marker via orthology, IEA based on Cat (Rno); IEA based on CAT (Hsa)
- GAT1 (Gat1p): implicated via orthology, IEA based on GATA3 (Hsa)
- GNP1 (glutamine permease GNP1): implicated via orthology, IEA based on Slc7a14 (Mmu)
- GTT2 (glutathione transferase GTT2): implicated via orthology, IEA based on GSTT1 (Hsa)
- GZF3 (Gzf3p): implicated via orthology, IEA based on GATA3 (Hsa)
- HST2 (histone deacetylase HST2): marker via orthology, IEA based on Sirt3 (Rno)
- ISM1 (isoleucine--tRNA ligase ISM1): implicated via orthology, IEA based on IARS2 (Hsa)
- MET12 (methylenetetrahydrofolate reductase (NAD(P)H) MET12): implicated via orthology, IEA based on MTHFR (Hsa)
- MET13 (methylenetetrahydrofolate reductase (NAD(P)H) MET13): implicated via orthology, IEA based on MTHFR (Hsa)
- MHT1 (S-adenosylmethionine-homocysteine S-methyltransferase MHT1): implicated via orthology, IEA based on MTR (Hsa)
- MRPS12 (mitochondrial 37S ribosomal protein uS12m MRPS12): implicated via orthology, IEA based on tko (Dme)
- MUP1 (Mup1p): implicated via orthology, IEA based on Slc7a8 (Mmu)
- MUP3 (Mup3p): implicated via orthology, IEA based on Slc7a8 (Mmu)
- MYO1 (myosin 1): implicated via orthology, IEA based on MYH14 (Hsa), MYH9 (Hsa); IEA based on MYH9 (Hsa)
- NOB1 (rRNA-binding endoribonuclease): marker via orthology, IEA based on Nob1 (Rno)
- OGG1 (8-oxoguanine glycosylase OGG1): implicated via orthology, IEA based on OGG1 (Hsa)
- RNR2 (ribonucleotide-diphosphate reductase subunit RNR2): implicated via orthology, IEA based on RRM2B (Hsa)
- RNR4 (ribonucleotide-diphosphate reductase subunit RNR4): implicated via orthology, IEA based on RRM2B (Hsa)
- SOD1 (superoxide dismutase SOD1): implicated via orthology, IEA based on SOD1 (Hsa)
- SOD2 (superoxide dismutase SOD2): implicated via orthology, IEA based on SOD2 (Hsa) | marker via orthology, IEA based on Sod2 (Rno)
- SSA1 (Hsp70 family ATPase SSA1): implicated via orthology, IEA based on HSPA1A (Hsa), HSPA1B (Hsa), HSPA1L (Hsa)
- SSA2 (Hsp70 family chaperone SSA2): implicated via orthology, IEA based on HSPA1A (Hsa), HSPA1B (Hsa), HSPA1L (Hsa)
- SSA3 (Hsp70 family ATPase SSA3): implicated via orthology, IEA based on HSPA1A (Hsa), HSPA1B (Hsa), HSPA1L (Hsa)
- SSA4 (Hsp70 family chaperone SSA4): implicated via orthology, IEA based on HSPA1A (Hsa), HSPA1B (Hsa), HSPA1L (Hsa)
- VPS33 (tethering complex ATP-binding subunit VPS33): implicated via orthology, IEA based on VPS33B (Hsa)
- YET3 (Yet3p): implicated via orthology, IEA based on BCAP31 (Hsa)

Further genes annotated to more specific terms (53):
- VMA2 (H(+)-transporting V1 sector ATPase subunit B)
- FUN26 (nucleoside transmembrane transporter FUN26)
- SLM5 (asparagine--tRNA ligase SLM5)
- YGL159W (uncharacterized protein)
- YPR003C (uncharacterized protein)
- HTS1 (histidine--tRNA ligase)
- SEO1 (putative permease SEO1)
- RTG3 (Rtg3p)
- OSH2 (oxysterol-binding protein related protein OSH2)
- TIM13 (protein translocase subunit TIM13)
- STV1 (H(+)-transporting V0 sector ATPase subunit a)
- ARH1 (NADPH-adrenodoxin reductase)
- SAC6 (fimbrin)
- NMA1 (nicotinamide-nucleotide adenylyltransferase NMA1)
- CDC14 (phosphoprotein phosphatase CDC14)
- DNF3 (aminophospholipid-translocating P4-type ATPase DNF3)
- KRS1 (lysine--tRNA ligase KRS1)
- VIP1 (inositol polyphosphate kinase VIP1)
- PRS4 (ribose phosphate diphosphokinase subunit PRS4)
- KES1 (oxysterol-binding protein KES1)
- NMA2 (nicotinamide-nucleotide adenylyltransferase NMA2)
- PMC1 (calcium-transporting ATPase PMC1)
- VHT1 (Vht1p)
- MCM2 (MCM DNA helicase complex subunit MCM2)
- PRS1 (ribose phosphate diphosphokinase subunit PRS1)
- MYO2 (myosin 2)
- PIK1 (1-phosphatidylinositol 4-kinase)
- SLM3 (tRNA-5-taurinomethyluridine 2-sulfurtransferase)
- SSO1 (syntaxin)
- YVC1 (Yvc1p)
- TIM8 (protein transporter TIM8)
- ACT1 (actin)
- FEN2 (Fen2p)
- PDE2 (3',5'-cyclic-nucleotide phosphodiesterase PDE2)
- RAV1 (Rav1p)
- FKH1 (forkhead family transcription factor FKH1)
- VPH1 (H(+)-transporting V0 sector ATPase subunit a)
- UBR2 (putative ubiquitin-protein ligase UBR2)
- PRS2 (ribose phosphate diphosphokinase subunit PRS2)
- PEX1 (AAA family ATPase peroxin 1)
- YCF1 (ATP-binding cassette glutathione S-conjugate transporter YCF1)
- MXR2 (peptide-methionine (R)-S-oxide reductase)
- TRA1 (histone acetyltransferase TRA1)
- HES1 (oxysterol-binding protein related protein HES1)
- BOR1 (Bor1p)
- UBP10 (ubiquitin-specific protease UBP10)
- PRS3 (ribose phosphate diphosphokinase subunit PRS3)
- OLE1 (stearoyl-CoA 9-desaturase)
- MYO4 (myosin 4)
- BDP1 (transcription factor TFIIIB subunit BDP1)
- BCS1 (bifunctional AAA family ATPase chaperone/translocase BCS1)
- MGM1 (dynamin-related GTPase MGM1)
- UBR1 (E3 ubiquitin-protein ligase UBR1)

Identifier: DOID:10003
Synonyms: central hearing loss; cochlear hearing loss; perceptive deafness; perceptive hearing loss; perceptive hearing loss or deafness; sensorineural deafness
Parent terms: is a inner ear disease; is a Hearing Loss
Child terms with annotated genes: Usher syndrome (2); autosomal dominant nonsyndromic deafness (23); autosomal recessive nonsyndromic deafness (10); X-linked nonsyndromic deafness (4); Bjornstad syndrome (1); cortical deafness (8); MYH-9 related disease (1); Pendred syndrome (2); Griscelli syndrome (2); hypoparathyroidism-deafness-renal disease syndrome (2); autosomal recessive distal renal tubular acidosis 3 with or without sensorineural hearing loss (2); Heimler syndrome 1 (1); ocular albinism with sensorineural deafness (1); histiocytosis-lymphadenopathy plus syndrome (1); dominant optic atrophy plus syndrome (1); corneal dystrophy-perceptive deafness syndrome (1); aminoglycoside-induced deafness (1); spondyloepiphyseal dysplasia, sensorineural hearing loss, intellectual developmental disorder, and Leber congenital amaurosis (2); Johanson-Blizzard syndrome (2)
